Gene set: Treg (id:613)
Species: Homo sapiens
Database: Enrichr library HuBMAP ASCT plus B augmented w RNAseq Coexpression
Set type: marker genes of a cell type
Resource: https://hubmapconsortium.github.io/ccf-asct-reporter/

Genes (116):
NLRC5, CXCR3, FOXP3, CD2, TNFRSF14, FXYD5, TRBV2, FCMR, SELL, ITGB7, GMFG, RAC2, DGKA, SASH3, ITGAL, PIK3IP1, JAML, CARD16, APOBEC3G, CD247, NKG7, LSP1, TRAV12-2, EVI2B, TRAC,
GBP5, CD7, GZMB, P2RY10, S100A4, CD52, CD69, BIN2, TRAT1, LTB, NCR3, TRBV19, VNN2, CD28, CD48, GZMK, TRBC2, BATF, FLT3LG, UBASH3A, TAGAP, GPR65, CTLA4, PTPRCAP, ARHGAP30,
DOK2, CD27, SIT1, CD96, PMAIP1, CCR7, GPR174, GPSM3, B2M, GIMAP2, TRAV4, RASAL3, TRBV7-2, CD40LG, SLAMF6, TRBV20-1, CYTIP, IL32, ICOS, BIRC3, S1PR4, MEI1, SIRPG, CD3E, HCST,
CST7, SELPLG, TRBV7-9, SNX20, ALOX5AP, GZMH, SP140, HLA-E, IL18RAP, TRAF3IP3, IL16, TRAV12-3, CXorf65, IL2RB, GNLY, TRBV5-1, GNG8, SH2D1A, PSMB9, TRBC1, TIGIT, TRAV8-6, PSTPIP1, IL2RG, SLAMF1,
TRAV13-1, TRBV29-1, TRAV17, TNFSF8, GBP2, CD3D, PIM2, GZMA, CD5, PYHIN1, PRF1, IRF1, CYTH4, TRBV6-5, ZAP70, TBX21
